IQGAP3 (Homo sapiens): relations recorded in curated interaction databases

IQGAP3 interacts with ACRBP (BioGRID) [PMID 33961781]; ACTL6B (BioGRID) [PMID 33961781]; AGR2 (BioGRID) [PMID 30575818]; AMZ1 (BioGRID) [PMID 33961781]; ANLN (BioGRID) [PMID 31586073, 33961781, 35271311]; APBA3 (BioGRID) [PMID 33961781]; ARMC5 (BioGRID) [PMID 33961781]; ATG7 (BioGRID) [PMID 33961781]; B4GALT2 (BioGRID) [PMID 33961781]; BAP1 (BioGRID) [PMID 35446349]; BCL11B (BioGRID) [PMID 33961781]; BRD7 (BioGRID) [PMID 30940648]; BSND (BioGRID) [PMID 33961781]; C9orf163 (BioGRID) [PMID 33961781]; CACNG4 (BioGRID) [PMID 33961781]; CALM1 (BioGRID) [PMID 25416956, 27173435, 35271311]; CALM2 (IntAct/BioGRID) [PMID 25416956, 27173435, 35271311]; CALM3 (BioGRID) [PMID 25416956, 27173435, 35271311]; CARMIL2 (BioGRID) [PMID 33961781]; CBX6 (BioGRID) [PMID 33961781]; CCDC198 (IntAct/BioGRID) [PMID 27107012]; CDC16 (IntAct/BioGRID) [PMID 28514442, 33961781]; CDC42 (IntAct/BioGRID) [PMID 26496610, 31871319, 33961781, 35271311]; CFTR (IntAct/BioGRID) [PMID 26618866, 36012204]; CIAO2A (BioGRID) [PMID 33961781].
IQGAP3 interacts with CLEC16A (BioGRID) [PMID 36538041]; CLUAP1 (BioGRID) [PMID 29615496]; CRYAA (BioGRID) [PMID 33961781]; CRYAB (BioGRID) [PMID 26186194]; CRYBB3 (BioGRID) [PMID 33961781]; CUL3 (BioGRID) [PMID 35563538]; D2HGDH (BioGRID) [PMID 33961781]; DMRTB1 (BioGRID) [PMID 33961781]; DMWD (IntAct) [PMID 32814053]; DUXAP10 (BioGRID) [PMID 33961781]; DVL2 (BioGRID) [PMID 36398662]; EGFR (BioGRID) [PMID 23956138]; EGLN3 (BioGRID) [PMID 26972000]; ELAVL1 (BioGRID) [PMID 19322201]; EPS15L1 (IntAct/BioGRID) [PMID 30021884]; ESR1 (IntAct/BioGRID) [PMID 31527615]; ESR2 (BioGRID) [PMID 29509190]; FAM167A (BioGRID) [PMID 33961781]; FBXL9P (BioGRID) [PMID 33961781]; FGFR3 (IntAct) [PMID 32814053]; FLRT1 (BioGRID) [PMID 33961781]; FOXD4 (BioGRID) [PMID 33961781]; FTL (BioGRID) [PMID 33961781]; FZR1 (BioGRID) [PMID 33306668]; GALNT9 (BioGRID) [PMID 33961781].
IQGAP3 interacts with GPRC5B (BioGRID) [PMID 33961781]; GRK6 (IntAct/BioGRID) [PMID 32707033]; GSN (IntAct) [PMID 32814053]; HECTD1 (BioGRID) [PMID 33711283]; HERC1 (BioGRID) [PMID 33961781]; HES6 (BioGRID) [PMID 33961781]; HIF1A (BioGRID) [PMID 27320910]; HR (IntAct/BioGRID) [PMID 24981860]; IL17RA (IntAct/BioGRID) [PMID 28514442]; INAVA (BioGRID) [PMID 33961781]; IQCB1 (IntAct/BioGRID) [PMID 21565611]; IRAK1 (IntAct/BioGRID) [PMID 32707033]; IST1 (BioGRID) [PMID 26344197]; KATNAL2 (IntAct) [PMID 26929214]; KIF23 (BioGRID) [PMID 31586073]; KIFAP3 (IntAct/BioGRID) [PMID 27173435]; KLF11 (IntAct) [PMID 32814053]; KLHL14 (BioGRID) [PMID 33961781]; KRT2 (BioGRID) [PMID 33961781]; KRT38 (BioGRID) [PMID 33961781]; LGR4 (BioGRID) [PMID 24639526]; LMBR1L (BioGRID) [PMID 31073040]; LRRC31 (BioGRID) [PMID 33005030]; LRRK2 (IntAct) [PMID 24725412]; MBIP (BioGRID) [PMID 26186194].
IQGAP3 interacts with MECOM (BioGRID) [PMID 30462309]; MYC (IntAct/BioGRID) [PMID 17314511]; MYCBPAP (BioGRID) [PMID 33961781]; MYH2 (BioGRID) [PMID 26344197]; MYL4 (BioGRID) [PMID 33961781]; MYL6 (IntAct/BioGRID) [PMID 28514442, 33961781]; MYL6B (BioGRID) [PMID 35271311]; NCAPH2 (IntAct/BioGRID) [PMID 28514442, 33961781]; NFKB1 (BioGRID) [PMID 27609421]; NINL (BioGRID) [PMID 26485645]; NPAS1 (BioGRID) [PMID 33961781]; NSUN5P1 (BioGRID) [PMID 33961781]; NTRK1 (BioGRID) [PMID 25921289]; PARP1 (BioGRID) [PMID 35013556]; PASK (BioGRID) [PMID 24778252]; PEX19 (IntAct/BioGRID) [PMID 26186194, 28514442, 33961781]; PIPSL (BioGRID) [PMID 33961781]; PKN3 (IntAct/BioGRID) [PMID 32707033]; PLEKHG7 (BioGRID) [PMID 33961781]; PPARD (BioGRID) [PMID 33961781]; PPP4R1L (BioGRID) [PMID 33961781]; PRC1 (BioGRID) [PMID 31586073]; PRDM16 (BioGRID) [PMID 30462309]; PRKAG3 (IntAct/BioGRID) [PMID 32707033]; PSKH2 (IntAct/BioGRID) [PMID 32707033].
IQGAP3 interacts with PTBP3 (IntAct) [PMID 22575643]; PUS7 (BioGRID) [PMID 33961781]; PXN (IntAct/BioGRID) [PMID 31980649]; RAC1 (IntAct/BioGRID) [PMID 19961560, 27173435, 31871319]; RAC3 (BioGRID) [PMID 31871319, 33961781]; RFXANK (BioGRID) [PMID 33961781]; RHOA (BioGRID) [PMID 31871319]; RHOB (BioGRID) [PMID 31871319]; RHOC (BioGRID) [PMID 31871319]; RHOD (BioGRID) [PMID 31871319]; RHOF (BioGRID) [PMID 31871319]; RHOJ (BioGRID) [PMID 31871319]; RHOQ (BioGRID) [PMID 31871319]; RHOV (BioGRID) [PMID 31871319]; RIPK4 (IntAct/BioGRID) [PMID 26972000]; RPS6KL1 (IntAct/BioGRID) [PMID 32707033]; SF3B3 (BioGRID) [PMID 33961781]; SIRT6 (IntAct/BioGRID) [PMID 28514442]; SLX4 (BioGRID) [PMID 37071664]; SOHLH1 (BioGRID) [PMID 33961781]; SOX2 (IntAct/BioGRID) [PMID 23667531]; SPRED1 (IntAct) [PMID 32814053]; STAU1 (BioGRID) [PMID 30948266]; STK32C (BioGRID) [PMID 33961781]; SULT1C4 (BioGRID) [PMID 33961781].
IQGAP3 interacts with SWSAP1 (BioGRID) [PMID 33961781]; TANK (IntAct/BioGRID) [PMID 30561431]; TFPT (BioGRID) [PMID 33961781]; TIPARP (BioGRID) [PMID 35439318]; TOP3B (BioGRID) [PMID 35748872]; TRIM28 (BioGRID) [PMID 29955894]; TRIM52 (BioGRID) [PMID 33961781]; TRIM67 (BioGRID) [PMID 36215168]; TRMU (BioGRID) [PMID 33961781]; TTYH1 (BioGRID) [PMID 33961781]; TUBB (BioGRID) [PMID 33961781]; TULP2 (IntAct/BioGRID) [PMID 28514442]; UBXN6 (BioGRID) [PMID 33961781]; VCP (BioGRID) [PMID 28970065]; ZNG1A (BioGRID) [PMID 26186194]; ZNRD2 (BioGRID) [PMID 33961781]; ZRANB1 (BioGRID) [PMID 35944360].